Organism: Mus musculus
Source: miEAA, miRTarBase mature

microRNAs (1):
mmu-miR-7b-5p

microRNA set: Fjx1
